Organism: Homo sapiens
Source: Harmonizome

interleukin-21 receptor activity: IL21R
  Combining with interleukin-21 and transmitting the signal from one side of the membrane to the other to initiate a change in cell activity. (Gene Ontology, GO_0001532)
gastrin receptor activity: CCKBR
  Combining with gastrin and transmitting the signal across the membrane by activating an associated G-protein to initiate a change in cell activity. (Gene Ontology, GO_0015054)
alpha-1,4-glucosidase activity: GAA, GANC, MGAM, SI
  Catalysis of the hydrolysis of terminal, non-reducing alpha-(1->4)-linked alpha-D-glucose residues with release of alpha-D-glucose. (Gene Ontology, GO_0004558)
ammonia-lyase activity: FTCD, HAL, SDS, SDSL, SRR
  Catalysis of the release of ammonia by the cleavage of a carbon-nitrogen bond or the reverse reaction with ammonia as a substrate. (Gene Ontology, GO_0016841)
choline o-acetyltransferase activity: CHAT
  Catalysis of the reaction: acetyl-CoA + choline = acetylcholine + CoA. (Gene Ontology, GO_0004102)
mechanically gated channel activity: KCNK4, PIEZO1, PIEZO2
  Catalysis of the transmembrane transfer of a solute by a channel that opens in response to a mechanical stress. (Gene Ontology, GO_0022833)
dynein light intermediate chain binding: DYNC1H1
  Interacting selectively and non-covalently with a light intermediate chain of the dynein complex. (Gene Ontology, GO_0051959)
biliverdin reductase activity: BLVRA, BLVRB
  Catalysis of the reaction: bilirubin + NAD(P)+ = biliverdin + NAD(P)H + H+. (Gene Ontology, GO_0004074)
lys63-specific deubiquitinase activity: ATXN3, CYLD
  Hydrolysis of Lys63-Linked ubiquitin unit(s) from a ubiquitinated protein. (Gene Ontology, GO_0061578)
n-acetylglucosamine-6-sulfatase activity: GNS, SULF1, SULF2
  Catalysis of the hydrolysis of the 6-sulfate group of the N-acetyl-D-glucosamine 6-sulfate units of heparan sulfate and keratan sulfate. (Gene Ontology, GO_0008449)
n-acetylmuramoyl-l-alanine amidase activity: PGLYRP1, PGLYRP2, PGLYRP3, PGLYRP4
  Catalysis of the hydrolysis of the link between N-acetylmuramoyl residues and L-amino acid residues in certain bacterial cell-wall glycopeptides. (Gene Ontology, GO_0008745)
interleukin-9 receptor binding: IL9
  Interacting selectively and non-covalently with the interleukin-9 receptor. (Gene Ontology, GO_0005140)
acylpyruvate hydrolase activity: FAHD1
  Catalysis of the reaction: a 3-acylpyruvate + H2O = a carboxylate + pyruvate. (Gene Ontology, GO_0047621)
hnk-1 sulfotransferase activity: CHST10
  Catalysis of the synthesis of the HKK-1 carbohydrate epitope; adds a sulfate group to a precursor, GlcA-beta-(1->3)-Gal-beta-(1->4)-GlcNAc-beta-(1->R), forming sulfo-3GlcA-beta-(1->3)-Gal-beta-(1->4)-GlcNAc-beta-(1->R). (Gene Ontology, GO_0016232)
cd4 receptor binding: FYN, LCK, PLSCR1, PLSCR4, SPG21
  Interacting selectively and non-covalently with a CD4, a receptor found on the surface of T cells, monocytes and macrophages. (Gene Ontology, GO_0042609)
[heparan sulfate]-glucosamine 3-sulfotransferase 2 activity: HS3ST2
  Catalysis of the reaction: 3'-phosphoadenylyl sulfate + [heparan sulfate]-glucosamine = adenosine 3',5'-bisphosphate + [heparan sulfate]-glucosamine 3-sulfate; modifies selected glucosamine residues preceded by GlcA2S. (Gene Ontology, GO_0033871)
alkylglycerone-phosphate synthase activity: AGPS
  Catalysis of the reaction: 1-acyl-glycerone 3-phosphate + a long-chain alcohol = 1-alkyl-glycerone 3-phosphate + a long-chain acid anion. (Gene Ontology, GO_0008609)
glutathione synthase activity: GSS
  Catalysis of the reaction: L-gamma-glutamyl-L-cysteine + ATP + glycine = ADP + glutathione + 2 H(+) + phosphate. (Gene Ontology, GO_0004363)
delta24(24-1) sterol reductase activity: DHCR24
  Catalysis of the reaction: ergosterol + NADP(+) = ergosta-5,7,22,24(24(1))-tetraen-3beta-ol + H(+) + NADPH. (Gene Ontology, GO_0000246)
alpha-galactosidase activity: GLA, NAGA
  Catalysis of the hydrolysis of terminal, non-reducing alpha-D-galactose residues in alpha-D-galactosides, including galactose oligosaccharides, galactomannans and galactohydrolase. (Gene Ontology, GO_0004557)
gonadotropin-releasing hormone receptor activity: GNRHR, GPR173
  Combining with gonadotropin-releasing hormone to initiate a change in cell activity. Gonadotropin-releasing hormone (GnRH) is a peptide hormone responsible for the release of follicle-stimulating hormone (FSH) and luteinizing hormone (LH) from the anterior pituitary. GnRH is synthesized and released by the hypothalamus. (Gene Ontology, GO_0004968)
alkyl hydroperoxide reductase activity: PRDX3
  Catalysis of the reaction: octane hydroperoxide + NADH + H+ = H2O + NAD+ + 1-octanol. (Gene Ontology, GO_0008785)
glycoprotein-fucosylgalactoside alpha-n-acetylgalactosaminyltransferase activity: ABO
  Catalysis of the reaction: UDP-N-acetyl-D-galactosamine + glycoprotein-alpha-L-fucosyl-(1,2)-D-galactose = UDP + glycoprotein-N-acetyl-alpha-D-galactosaminyl-(1,3)-(alpha-L-fucosyl-(1,2))-D-galactose. (Gene Ontology, GO_0004380)
tachykinin receptor activity: TACR1, TACR2, TACR3
  Combining with a tachykinin neuropeptide and transmitting the signal across the membrane by activating an associated G-protein. (Gene Ontology, GO_0004995)
linoleate 13s-lipoxygenase activity: ALOX12, ALOX15B
  Catalysis of the reaction: linoleate + O2 = (9Z,11E)-(13S)-13-hydroperoxyoctadeca-9,11-dienoate. (Gene Ontology, GO_0016165)
inositol diphosphate pentakisphosphate diphosphatase activity: NUDT10, NUDT11, NUDT3, NUDT4
  Catalysis of the reaction: inositol diphosphate pentakisphosphate + H2O = inositol hexakisphosphate + phosphate. (Gene Ontology, GO_0052842)
histidine ammonia-lyase activity: HAL
  Catalysis of the reaction: L-histidine = urocanate + NH3. (Gene Ontology, GO_0004397)
cystathionine gamma-lyase activity: CTH
  Catalysis of the reaction: L-cystathionine + H2O = 2-oxobutanoate + L-cysteine + NH4+. (Gene Ontology, GO_0004123)
n4-(beta-n-acetylglucosaminyl)-l-asparaginase activity: AGA, ASRGL1
  Catalysis of the reaction: N(4)-(beta-N-acetyl-D-glucosaminyl)-L-asparagine + H(2)O = N-acetyl-beta-D-glucosaminylamine + L-aspartate + H(+). (Gene Ontology, GO_0003948)
complement component c3a receptor activity: C3AR1
  Combining with the C3a product of the complement cascade and transmitting the signal from one side of the membrane to the other to initiate a change in cell activity. (Gene Ontology, GO_0004876)

Collection: GO Molecular Function Annotations 2015
